GO term: L-glutamate dehydrogenase (NADP+) activity
Species: Rattus norvegicus
Database: Gene Ontology annotations
Description: Catalysis of the reaction: L-glutamate + NADP+ + H2O = 2-oxoglutarate + NH4+ + NADPH + H+.
Identifier: GO:0004354
Parent terms: is a L-glutamate dehydrogenase [NAD(P)+] activity
Aspect: molecular function
Evidence codes: IEA electronic annotation; ISO sequence orthology; ISS sequence or structural similarity

Genes annotated directly (1):
- Glud1 (glutamate dehydrogenase 1): enables, ISS; IEA; ISO
